short
Caenorhabditis elegans, WormBase phenotype annotations

Animals exhibit a decreased body length compared to control animals of the same developmental stage.

Identifier: WBPhenotype:0000324
Parent terms: is a small

Genes whose perturbation gives this phenotype (210):
- egl-30: (allele) WBPaper00043908
- pho-1: (allele) WBPaper00024976
- egl-17: (allele) WBPaper00043908
- sma-1: (allele) WB:WBVar00142924
- T14B1.1: (allele) WBPaper00043908
- 21ur-14100: (allele) WBPaper00043908
- fat-7: (RNAi) WBPaper00031804
- unc-49: (allele) WBPaper00038249
- del-7: (allele) WBPaper00043908
- ins-18: (allele) WBPaper00043908
- 21ur-4260: (allele) WBPaper00043908
- scc-2 (Nipped-B-like protein scc-2): (allele) WBPaper00043908
- gon-16: (allele) WBPaper00006440
- ins-22: (allele) WBPaper00043908
- nlp-1: (allele) WBPaper00043908
- atp-3 (Oligomycin sensitivity conferral protein): (RNAi) WBPaper00031649
- egl-27: (allele) WBPaper00043908
- pezo-1: (allele) WBPaper00066270
- lev-1: (allele) WBPaper00043908
- unc-3: (allele) WBPaper00043908
- elo-2: (RNAi) WBPaper00031804
- egl-4: (allele) WBPaper00038421
- unc-37: (allele) WBPaper00043908
- W07E6.5: (RNAi) WBPaper00060738
- unc-103: (allele) WBPaper00043908
- asp-1: (allele) WB:WBVar00249698
- snf-7: (allele) WBPaper00043908
- snf-1: (allele) WBPaper00043908
- trp-2: (allele) WBPaper00043908
- egl-20: (allele) WBPaper00043908
- unc-9: (allele) WBPaper00043908
- unc-55: (allele) WBPaper00043908
- sma-4: (allele) WB:WBVar00143436
- vps-45: (allele) WBPaper00066605
- unc-104: (allele) WBPaper00043908
- cox-5B: (RNAi) WBPaper00031649
- M01A10.7: (allele) WBPaper00043908
- calu-1: (RNAi) WBPaper00035135
- gon-14: (allele) WBPaper00006440
- dyf-7: (allele) WBPaper00002087
- 21ur-2262: (allele) WBPaper00043908
- nhx-3: (allele) WB:WBVar00249880
- npr-9: (allele) WBPaper00043908
- ZK1010.t1: (allele) WBPaper00043908
- unc-77: (allele) WBPaper00043908
- unc-75: (allele) WBPaper00043908
- cdk-8: (allele) WB:WBVar00250246
- gpa-3: (allele) WBPaper00043908
- fsn-1: (allele) WB:WBVar00087911
- unc-127: (allele) WBPaper00043908
- sqt-1: (allele) WB:WBVar00144123; (allele) WB:WBVar00242664
- unc-14: (allele) WBPaper00043908
- nlp-8: (allele) WBPaper00043908
- unc-115: (allele) WBPaper00043908
- unc-8: (allele) WBPaper00043908
- unc-7: (allele) WBPaper00043908
- egl-19: (allele) WBPaper00031871
- ins-2 (putative insulin-like peptide beta-type 2): (allele) WBPaper00043908
- T10A3.2: (allele) WBPaper00043908
- F54E4.4: (allele) WBPaper00043908
- ins-27: (allele) WBPaper00043908
- mdf-2 (HORMA domain-containing protein;Mitotic spindle assembly checkpoint protein MAD2A): (allele) WB:WBVar00241258
- acr-18: (allele) WBPaper00043908
- mec-10: (allele) WBPaper00043908
- pek-1: (allele) WB:WBVar00249664
- acd-5: (allele) WBPaper00043908
- unc-68: (allele) WBPaper00043908
- ocrl-1: (allele) WBPaper00043908
- osm-9: (allele) WBPaper00043908
- rle-1: (allele) WBPaper00029081
- flp-1 (SQPNFLRF-amide): (allele) WBPaper00043908
- unc-118: (allele) WBPaper00043908
- ric-19: (allele) WBPaper00043908
- jnk-1: (allele) WBPaper00043908
- unc-73: (allele) WBPaper00032907
- tom-1 (Lethal giant larvae homologue 2 domain-containing protein;V-SNARE coiled-coil homology domain-containing protein): (allele) WBPaper00043908
- unc-108 (Ras-related protein Rab-2): (allele) WBPaper00043908
- fat-3: (RNAi) WBPaper00031804
- unc-32: (allele) WBPaper00043908
- ins-31: (allele) WBPaper00043908
- tatn-1: (RNAi) WBPaper00064111
- H30A04.2: (allele) WBPaper00003907
- pix-1: (allele) WBPaper00038193
- trpa-2: (allele) WBPaper00043908
- unc-42: (allele) WBPaper00043908
- egas-2: (allele) WBPaper00043908
- nsun-1: (RNAi) WBPaper00060738
- eat-16: (allele) WBPaper00043908
- pdl-1 (Phosphodiesterase delta-like protein): (allele) WBPaper00043908
- F26E4.14: (RNAi) WBPaper00031649
- piga-1 (PIGA GPI anchor biosynthesis domain-containing protein): (allele) WBPaper00040722
- abts-1: (allele) WBPaper00038249
- flp-19: (allele) WBPaper00043908
- fat-2: (RNAi) WBPaper00031804
- fah-1 (Fumarylacetoacetase): (RNAi) WBPaper00064111
- 21ur-4646: (allele) WBPaper00043908
- mtm-3 (Phosphatidylinositol-3,5-bisphosphate 3-phosphatase MTMR3): (RNAi) WBPaper00041695
- C38D9.2: (allele) WBPaper00043908
- unc-30 (Homeobox domain-containing protein;Homeobox protein unc-30): (allele) WBPaper00043908
- cat-4: (allele) WBPaper00043908
- unc-4: (allele) WBPaper00043908
- 21ur-5158: (allele) WBPaper00043908
- unc-18: (allele) WBPaper00043908
- dpy-13: (RNAi) WBPaper00040146
- C01G10.20: (allele) WBPaper00043908
- cat-2: (allele) WBPaper00043908
- unc-58: (allele) WBPaper00005927
- nlp-3: (allele) WBPaper00043908
- unc-76: (allele) WBPaper00043908
- trh-1 (THR-like peptide hormone): (allele) WBPaper00051195
- srp-8: (allele) WBPaper00043908
- sma-6 (Serine/threonine-protein kinase receptor sma-6): (allele) WB:WBVar00144032
- hcf-1: (allele) WBPaper00043908
- delm-1: (allele) WBPaper00043908
- unc-63: (allele) WBPaper00043908
- unc-69: (allele) WBPaper00043908
- 21ur-8078: (allele) WBPaper00043908
- ssl-1: (RNAi) WBPaper00026635
- nlp-12: (allele) WBPaper00043908
- snf-5: (allele) WBPaper00043908
- ins-28: (allele) WBPaper00043908
- F53F10.9: (allele) WBPaper00043908
- goa-1: (allele) WBPaper00043908
- cyc-1: (RNAi) WBPaper00031649
- stn-2: (allele) WB:WBVar00250832
- sma-3: (allele) WBPaper00032064
- acr-15: (allele) WBPaper00043908
- acr-19: (allele) WBPaper00043908
- gon-15: (allele) WBPaper00006440
- rab-3: (allele) WBPaper00043908
- unc-34: (allele) WBPaper00043908
- ins-25: (allele) WBPaper00043908
- sma-2: (allele) WBPaper00043908
- lin-39: (allele) WBPaper00043908
- apl-1: (allele) WBPaper00040923
- dpy-7: (allele) WBPaper00032064
- egg-5: (allele) WBPaper00043908
- dat-1: (allele) WBPaper00043908
- eat-20: (allele) WBPaper00003907
- fat-5: (RNAi) WBPaper00031804
- unc-116: (allele) WBPaper00043908
- unc-10: (allele) WBPaper00043908
- asic-2: (allele) WBPaper00043908
- mab-21: (allele) WB:WBVar00000583
- egl-23 (Potassium channel domain-containing protein): (allele) WBPaper00043908
- sem-4: (allele) WBPaper00043908
- C27H5.10: (allele) WBPaper00043908
- unc-46: (allele) WB:WBVar00143095
- nhx-1 (Sodium/hydrogen exchanger): (allele) WB:WBVar00249772
- lig-4: (allele) WBPaper00043908
- unc-2: (allele) WBPaper00043908
- delm-2: (allele) WBPaper00043908
- trpa-1: (allele) WBPaper00043908
- hgo-1: (RNAi) WBPaper00064111
- egl-8: (allele) WBPaper00043908
- unc-89: (allele) WBPaper00043908
- egl-12: (allele) WBPaper00043908
- nca-2: (allele) WBPaper00043908
- unc-1: (allele) WBPaper00043908
- asic-1: (allele) WBPaper00043908
- flp-9: (allele) WBPaper00043908
- acc-4 (Acetylcholine-gated ion channel acc-4;Ligand-Gated ion Channel): (allele) WBPaper00043908
- gld-1: (allele) WBPaper00043908
- T10A3.5: (allele) WBPaper00043908
- unc-101: (allele) WBPaper00043908
- nlp-20: (allele) WBPaper00043908
- dyf-11: (allele) WBPaper00002087
- snf-4: (allele) WBPaper00043908
- ocr-4 (Ion transport domain-containing protein): (allele) WBPaper00043908
- pept-1: (RNAi) WBPaper00040287
- fat-4: (RNAi) WBPaper00031804
- unc-44: (allele) WBPaper00043908
- syg-1: (allele) WBPaper00043908
- odr-3 (Guanine nucleotide-binding protein alpha-17 subunit): (allele) WBPaper00043908
- fat-6 (Delta(9)-fatty-acid desaturase fat-6): (RNAi) WBPaper00031804
- unc-26: (allele) WBPaper00043908
- ins-3: (allele) WBPaper00043908
- gar-2: (allele) WBPaper00043908
- egl-28: (allele) WBPaper00043908
- npr-20: (allele) WBPaper00043908
- 21ur-7268: (allele) WBPaper00043908
- unc-40: (allele) WBPaper00043908
- gpc-1: (allele) WBPaper00043908
- hpd-1: (RNAi) WBPaper00064111
- flr-1 (amiloride-sensitive sodium channel family protein): (allele) WBPaper00043908
- unc-105: (allele) WB:WBVar00089537
- dpy-20 (Protein dumpy-20): (allele) WBPaper00043908
- W02B3.8: (allele) WBPaper00053144
- fat-1: (RNAi) WBPaper00031804
- nhr-49: (RNAi) WBPaper00031804
- unc-98: (allele) WBPaper00043908
- grk-2 (G protein-coupled receptor kinase 2): (allele) WBPaper00053144
- rnt-1: (allele) WB:WBVar00249436; (allele) WB:WBVar00249534
- dop-4: (allele) WBPaper00043908
- C25D7.19: (allele) WBPaper00043908
- rab-5: (allele) WBPaper00062455
- asp-9 (Peptidase A1 domain-containing protein): (allele) WBPaper00043908
- dyf-5: (allele) WBPaper00002087
- 21ur-15445: (allele) WBPaper00066605
- unc-60: (allele) WBPaper00043908
- unc-38 (Acetylcholine receptor subunit alpha-type unc-38): (allele) WBPaper00043908
- npr-11: (allele) WBPaper00043908
- ins-15 (INSulin related): (allele) WBPaper00043908
- vab-7: (allele) WBPaper00043908
- gly-2: (allele) WBPaper00043908
- unc-16 (JNK-interacting protein): (allele) WBPaper00043908
- C27H5.9: (allele) WBPaper00043908
- cnx-1: (allele) WBPaper00026928
- egl-31: (allele) WBPaper00043908
- kcc-2: (allele) WBPaper00038249
